GOCC_NUCLEOLUS
Homo sapiens, MSigDB 2026.2.Hs, GO cellular component

nucleolus

Exact source: GO:0005730

Members (920):
AATF, ABHD14B, ABL1, ABT1, ACTR2, ACTR6, ADAD1, ADAD2, ADAR, ADARB1, ADARB2, AEN, AFF4, AIRIM, AKAP8, AKNA, ALKBH2, ALKBH4, ANAPC11, ANG, ANP32B, AOPEP, APEX1, APEX2, APTX,
ARFGEF1, ARID5A, ARL2, ARL4A, ARL4D, ARL6IP4, ATF3, ATF6, ATF6B, ATM, ATXN1, ATXN1L, ATXN7, AXIN1, BATF3, BAZ1B, BAZ2A, BCAS2, BCL9L, BEND3, BLM, BMAL2, BMS1, BNC1, BNC2,
BOP1, BRF2, BRIX1, BRWD1, BTBD10, BUD23, BYSL, C11orf98, C12orf43, C19orf33, C1D, C1QBP, C2CD4A, C6orf89, CA9, CAMK4, CAMKMT, CAPG, CAPN3, CASK, CASP1, CASP2, CASP6, CBFA2T3, CBX5,
CCDC137, CCDC86, CCND2, CCNO, CCNY, CDC14A, CDC14B, CDC14C, CDCA7L, CDCA8, CDK4, CDK7, CDK8, CDKN1A, CDKN2A, CDKN2AIP, CEBPA, CEMIP, CENPV, CENPW, CEP85, CERKL, CETN3, CHCHD1, CHD3,
CHD7, CHP2, CHTOP, CIAPIN1, CLEC3B, CMAS, CNTNAP5, COIL, CPS1, CRADD, CSNK2B, CSTB, CTCF, CUL2, CUTC, DAXX, DCAF1, DCAF13, DCAF17, DDB1, DDX10, DDX11, DDX11L8, DDX17, DDX18,
DDX21, DDX23, DDX24, DDX27, DDX28, DDX31, DDX47, DDX49, DDX5, DDX50, DDX51, DDX52, DDX54, DDX55, DDX56, DEAF1, DEDD, DEDD2, DEK, DEPDC1, DFFB, DGCR8, DGKQ, DHX15, DHX33,
DHX37, DHX9, DIMT1, DIS3, DKC1, DNAJB1, DNAJB9, DNAJC2, DNAJC21, DNTTIP1, DNTTIP2, DOLK, DROSHA, DSN1, DUSP21, DUX4, DYRK1B, E2F8, EBNA1BP2, EDF1, EEF1A1, EEF1D, EID3, EIF3L, EIF4A3,
EIF6, EIPR1, ELAVL1, ELOVL2-AS1, ELP3, EME1, EMG1, EMX1, EN2, ENDOV, EPC1, ERCC6, ERF, ERGIC2, ERI1, ESF1, ESRRA, ETV4, EXOSC1, EXOSC10, EXOSC2, EXOSC3, EXOSC4, EXOSC5, EXOSC6,
EXOSC7, EXOSC8, EXOSC9, FAM133B, FAM193B, FAM32A, FAM9A, FANCD2, FAU, FBL, FBLL1, FBXO11, FBXW7, FCF1, FEN1, FGF12, FGF18, FGF22, FIRRM, FKBP6, FLNA, FMN2, FMR1, FOXA1, FOXI1,
FOXJ2, FOXL2NB, FOXM1, FRG1, FSAF1, FST, FTSJ3, FXR1, G2E3, GAR1, GCFC2, GEMIN4, GET3, GLE1, GLI2, GNL2, GNL3, GNL3L, GON7, GPATCH2, GPATCH4, GPER1, GRWD1, GTF2H5, GTF3C3,
GTPBP10, GTPBP4, GZF1, H1-0, H1-10, H1-2, HABP4, HAND1, HDHD3, HEATR1, HECTD1, HIRIP3, HJURP, HMGA2, HMGB2, HMGB3, HMGN2, HNRNPM, HOMEZ, HOXB5, HOXD9, HSPA8, HSPA9, HUS1, HUS1B,
IFI16, IFI35, ILF2, ILF3, IMP3, IMP4, INKA2, INO80B, INO80C, INO80E, INTS4, IP6K1, IP6K2, IPO5, IPPK, ISG20, ISG20L2, ITPR1, ITPR3, JMJD6, KAT5, KAT6A, KATNBL1, KDM2B, KDM4A,
KDM5A, KIF18B, KIF20B, KLF6, KLHL7, KLK6, KLLN, KMT5B, KNOP1, KRI1, KRR1, KRT18, L3MBTL3, LAS1L, LDB2, LDOC1, LEO1, LIAT1, LIN28A, LIN28B, LINC01151, LLPH, LRP1, LRRC34, LRWD1,
LSM6, LYAR, MACROD2, MACROH2A1, MAD2L1BP, MAFIP, MAGED2, MAGEH1, MAK, MAK16, MAP1S, MAPKBP1, MARCHF6-DT, MARS1, MBIP, MCM10, MCRS1, MDFIC, MDM2, MDN1, MEAF6, MED1, MED27, METTL18, METTL22,
METTL5, MIDN, MIF4GD, MIR1248, MIR3651, MIR6516, MIR664A, MIR664B, MKI67, MLLT1, MNDA, MOB1B, MOB2, MORF4L2, MPHOSPH10, MPHOSPH6, MRM2, MRO, MRTO4, MTDH, MTREX, MTUS1, MUS81, MYBBP1A, MYC,
MYG1, MYO1C, MYSM1, N4BP1, NAA50, NANOG, NARF, NAT10, NBN, NCAPD2, NEK11, NEK2, NF1, NF2, NFIB, NFIC, NFKBIE, NFX1, NGDN, NHEJ1, NHP2, NIFK, NIP7, NKRF, NKX1-2,
NLE1, NLRP1, NLRP5, NMD3, NOAZFP, NOC2L, NOC3L, NOC4L, NOL10, NOL11, NOL12, NOL3, NOL4, NOL6, NOL7, NOL8, NOL9, NOLC1, NOM1, NONO, NOP10, NOP14, NOP16, NOP2, NOP53,
NOP56, NOP58, NOP9, NOVA1, NOX4, NPM1, NPM2, NPM3, NR4A1, NRDE2, NRG2, NRIP1, NSA2, NSD2, NSUN2, NSUN5, NTRK3, NUAK1, NUB1, NUCKS1, NUCLEOLIN, NUDT16, NUFIP1, NUSAP1, NVL,
OARD1, OASL, OLA1, ORC4, ORC6, OSBPL3, OXR1, P3H4, PA2G4, PAF1, PAK1IP1, PAK6, PANK1, PANO1, PARN, PARP1, PARP10, PARP2, PARP3, PAX9, PCAT18, PDCD11, PDCD2, PDCD2L, PELI1,
PELP1, PER2, PES1, PHF2, PHF6, PHF8, PHLDA1, PIDD1, PIH1D1, PIK3CB, PIM1, PIMREG, PIN4, PINX1, PITX1, PLCZ1, PLK3, PLK4, PLK5, PLRG1, PLSCR1, PML, PNKP, PNMA1, PNMA2,
PNMA3, PNO1, POLA1, POLGARF, POLR1A, POLR1B, POLR1C, POLR1D, POLR1E, POLR1F, POLR1G, POLR1H, POLR2E, POLR2F, POLR2H, POLR2I, POLR2K, POLR2L, POP1, POP4, POP5, POP7, PPAN, PPARA, PPID,
PPIL1, PPM1D, PPP1CA, PPP1CB, PPP1CC, PPP1R26, PRDM1, PRDM5, PRKDC, PRKRIP1, PRMT2, PRMT6, PSPC1, PTBP1, PTPN11, PTPN6, PUM3, PUS1, PWAR5, PWP1, PWP2, PYCARD, PYDC2, PYHIN1, PYM1,
RAC1, RAD17, RAD51, RAE1, RAN, RARA, RASL10A, RASL11A, RBBP5, RBBP6, RBIS, RBL2, RBM10, RBM14, RBM19, RBM28, RBM34, RBM4, RBM4B, RBMX2, RBPJ, RCC2, RCL1, RDM1, RESF1,
REV1, REV3L, REXO4, REXO5, RGCC, RGS12, RGS2, RGS22, RIOX1, RIOX2, RMP64, RNF169, RNF20, RNMT, RNU105B, RNU105C, RORA, RPAP2, RPF1, RPF2, RPL10A, RPL11, RPL12, RPL13, RPL13A,
RPL19, RPL21, RPL23, RPL23A, RPL26, RPL27, RPL29, RPL3, RPL35, RPL36, RPL4, RPL5, RPL7, RPL7A, RPL7L1, RPL8, RPL9, RPP14, RPP21, RPP25, RPP30, RPP38, RPP40, RPS10, RPS11,
RPS12, RPS13, RPS14, RPS15A, RPS16, RPS17, RPS19, RPS19BP1, RPS23, RPS24, RPS25, RPS26, RPS27, RPS27A, RPS27L, RPS28, RPS3, RPS3A, RPS4X, RPS5, RPS6, RPS6KA3, RPS7, RPS8, RPS9,
RRN3, RRP1, RRP12, RRP1B, RRP36, RRP7A, RRP7BP, RRP8, RRP9, RRS1, RSL1D1, RSL24D1, RTF1, RTF2, RUNDC3A-AS1, RXRB, S100A16, SAP30L, SAPCD2, SBDS, SCAF11, SCARNA17, SCARNA5, SCARNA6, SDAD1,
SDCBP2, SELENBP1, SENP3, SENP5, SESN1, SETD7, SETMAR, SETX, SF3B1, SF3B3, SFR1, SGF29, SIN3A, SIRT1, SIRT2, SIRT7, SIX1, SKP2, SLBP, SLC29A2, SLX9, SMAD2, SMAD7, SMARCA4, SMARCA5,
SMARCB1, SMC2, SMG6, SMG7, SMUG1, SNAPC1, SNHG1, SNHG10, SNHG12, SNHG29, SNHG7, SNORA53, SNORA58, SNORA74B, SNORD10, SNORD104, SNORD105B, SNORD108, SNORD114-4, SNORD115-45, SNORD11B, SNORD121A, SNORD121B, SNORD123, SNORD126,
SNORD127, SNORD13D, SNORD19B, SNORD2, SNORD3A, SNORD3B-1, SNORD3C, SNORD3D, SNORD3E, SNORD3G, SNORD3H, SNORD3J, SNORD49B, SNORD4B, SNORD54, SNORD58C, SNRNP35, SNU13, SP100, SPATA24, SPATS2L, SPC24, SPG11, SPIN1, SPRN,
SPTBN1, SPTY2D1, SRBD1, SRP19, SRP68, SRPK2, SSRP1, STAG2, STAG3, STAU2, STK24, STK35, STOX1, SUB1, SUMO1, SURF6, SUV39H1, SUZ12, SYNE1, TAF1, TAF13, TAF1A, TAF1B, TAF1C, TAF1D,
TAF4B, TANK, TAOK2, TAX1BP3, TBC1D1, TBL3, TBP, TCIM, TCOF1, TDP2, TENT4A, TENT4B, TERF1, TERT, TEX10, TFIP11, TGS1, THAP2, THUMPD3, THYN1, TIAM2, TLK2, TMA16, TMUB1, TMX1,
TNP2, TNPO1, TOE1, TOP1, TOP2A, TOP2B, TP53, TP53TG5, TRA2A, TRAF4, TRAIP, TRIM41, TRMT10A, TRMT1L, TSEN15, TSEN2, TSEN34, TSEN54, TSPYL1, TSPYL2, TSR1, TTF1, TULP3, TUT1, TWIST2,
TXK, UBE2I, UBE2M, UBE2N, UBLCP1, UBTF, UCHL5, UPF3A, UPF3B, URB1, URB2, USP17L24, USP36, USP44, UTP11, UTP14A, UTP14C, UTP15, UTP18, UTP20, UTP23, UTP25, UTP3, UTP4, UTP6,
VCX, VCX3A, VCX3B, WDR12, WDR18, WDR3, WDR33, WDR36, WDR43, WDR46, WDR55, WDR74, WDR75, WEE1, WRN, WT1, XIAP, XNDC1N, XPO1, XPO6, XRCC1, XRCC5, XRCC6, XRN2, YAP1,
YPEL2, YPEL3, YPEL4, YY1, YY1AP1, ZBED6, ZBTB11, ZBTB14, ZCCHC17, ZCCHC4, ZCCHC7, ZCCHC9, ZEB1, ZEB2, ZFP69B, ZFP91, ZMAT3, ZMYND8, ZNF106, ZNF112, ZNF146, ZNF16, ZNF174, ZNF175, ZNF274,
ZNF346, ZNF354A, ZNF385A, ZNF385B, ZNF404, ZNF444, ZNF501, ZNF506, ZNF554, ZNF577, ZNF593, ZNF622, ZNF641, ZNF655, ZNF692, ZNF771, ZNF800, ZPR1, ZSCAN26, ZZZ3
